# peptide-methionine (R)-S-oxide reductase activity

Organism: Candidozyma auris
Source: Gene Ontology annotations
Aspect: molecular function
Evidence codes: IEA electronic annotation

Catalysis of the reaction: L-methionyl-[protein] + [thioredoxin]-disulfide + H2O = L-methionyl-(R)-S-oxide-[protein] + [thioredoxin]-dithiol.

Genes annotated directly (1):
- CJI97_003043: enables, IEA

Identifier: GO:0033743
Synonyms: protein-methionine-R-oxide reductase activity
Parent terms: is a oxidoreductase activity, acting on a sulfur group of donors, disulfide as acceptor; is a catalytic activity, acting on a protein
